# univalent meiotic chromosomes

Organism: Caenorhabditis elegans
Source: WormBase phenotype annotations

Chromosomes fails to pair with homologous chromosomes during the prophase stage of meiosis.

Genes whose perturbation gives this phenotype (20):
- him-17 (High Incidence of Males (increased X chromosome loss)): (RNAi) WBPaper00005486
- cls-2 (Protein CLASP-2;TOG domain-containing protein): (RNAi) WBPaper00037073
- lig-4 (DNA ligase IV): (RNAi) WBPaper00025138
- syp-1 (uncharacterized protein): (RNAi) WBPaper00005486
- rad-50 (DNA repair protein rad-50;Zinc-hook domain-containing protein): (RNAi) WBPaper00005486
- htp-1 (HORMA domain-containing protein): (RNAi) WBPaper00032270
- dsb-2 (Double-Strand Break factor): (allele) WBPaper00044072; (RNAi) WBPaper00044072
- zhp-3 (Zip homologous protein 3): (allele) WBPaper00032296
- syp-2 (Biogenesis of lysosome-related organelles complex 1 subunit 1): (RNAi) WBPaper00005486
- tim-1 (Protein timeless homolog): (allele) WBPaper00005919
- skr-1 (Skp1-related protein): (RNAi) WBPaper00005129
- rad-51 (DNA repair protein RAD51 homolog): (RNAi) WBPaper00006086; (RNAi) WBPaper00005784
- syp-3 (Synaptonemal complex protein 3): (RNAi) WBPaper00005486
- pph-4.1 (Serine/threonine-protein phosphatase 4 catalytic subunit 1): (RNAi) WBPaper00005225
- Y56A3A.2 (Membrane-bound transcription factor site-2 protease): (RNAi) WBPaper00005225
- skr-2 (Skp1-related protein): (RNAi) WBPaper00005129
- fbxa-108 (F-box domain-containing protein): (RNAi) WBPaper00005486
- syp-4 (Synaptonemal complex protein 4): (RNAi) WBPaper00035253
- lab-1 (Long arms of the bivalent protein 1): (allele) WBPaper00032269
- rec-8 (Meiotic recombination protein rec-8): (RNAi) WBPaper00034684; (RNAi) WBPaper00006086

Identifier: WBPhenotype:0002013
Parent terms: is a meiotic chromosome organization variant
